mannitol metabolic process
Saccharomyces cerevisiae S288C, Gene Ontology annotations

The chemical reactions and pathways involving mannitol, the alditol derived from D-mannose by reduction of the aldehyde group.

Identifier: GO:0019594
Synonyms: mannitol metabolism
Parent terms: is a hexitol metabolic process
Aspect: biological process
Evidence codes: IEA electronic annotation

Genes annotated directly (2):
- DSF1 (mannitol dehydrogenase DSF1): involved in, IEA
- MAN2 (putative mannitol dehydrogenase): involved in, IEA
